Organism: Homo sapiens
Source: Harmonizome dataset PFOCR Pathway Figure Associations 2024
Set type: pathway
Association: protein-pathway associations extracted from figures in published literature
Measurement: association by literature curation

Genes (13):
- BNIP3 (BCL2 interacting protein 3)
- BNIP3L (BCL2 interacting protein 3 like)
- GGT7 (gamma-glutamyltransferase 7)
- GNAS (GNAS complex locus)
- GPR176 (G protein-coupled receptor 176)
- MFN2 (mitofusin 2)
- MST1 (macrophage stimulating 1)
- NLRP3 (NLR family pyrin domain containing 3)
- NR4A1 (nuclear receptor subfamily 4 group A member 1)
- PINK1 (PTEN induced kinase 1)
- SIRT1 (sirtuin 1)
- TLR9 (toll like receptor 9)
- ULK1 (unc-51 like autophagy activating kinase 1)

Gene list: PMC11212700__F2
From macroautophagy to mitophagy: Unveiling the hidden role of mitophagy in gastrointestinal disorders (Pathway Figure Optical Character Recognition, )
Study: PMC11212700
Link: https://pfocr.wikipathways.org/figures/PMC11212700__F2.html
